Organism: Homo sapiens
Source: Enrichr library Rare Diseases GeneRIF Gene Lists
Set type: genes associated with a disease
Resource: https://www.ncbi.nlm.nih.gov/gene/about-generif

Genes (24):
LHX1, GALT, IL1B, HSD17B12, TBX3, LHCGR, MAPK1, ESR1, WNT7A, WNT4, TBX5, HOXA13, IGFBP1, CXCL8, CFTR, AMHR2, HNF1B, OXTR, LCN2, TP63, AR, MAPK3, TBX6, HOXA10

Gene set: Vagina absence of
